CC-SW-1
Homo sapiens, Enrichr library DepMap CRISPR GeneDependency CellLines 2023

Set type: genes whose CRISPR knockout reduces the fitness of a cancer cell line
Resource: https://depmap.org/

Genes (382):
AARS2 AASDHPPT ABHD17A ABRAXAS1 ACACA ACTR1B ADAT2 ADAT3 AGAP2 AIFM1 ALDOC ALG8 ANAPC13 ANKRD17 ANKRD49 ARF1 ARF6 ARMC5 ARPC2 ASS1 ATP5MC2 ATP5ME ATP5MG ATP5PF ATP5PO
ATXN10 ATXN7L3 B3GAT3 B3GNT2 BARHL2 BAZ1B BRD7 BRI3 C11orf68 C18ORF21 C1D C1QBP C3orf38 C9orf78 CACNB3 CAMLG CAND1 CASTOR2 CCDC12 CCDC144A CCDC93 CDIN1 CDK6 CEP135 CFDP1
CHD8 CIRSR CNN2 COG4 COPS7A COQ2 COXFA4 CRK CS CSDE1 CTC1 CTRB2 CUL2 CWC25 CXXC1 DCAF15 DCTN1 DDA1 DDI2 DDX1 DDX28 DHX29 DHX35 DICER1 DNAJB6
DNAJC19 DNLZ DPH6 DPM3 DPY19L2 DROSHA EAF1 EARS2 EFR3A EGLN1 EHMT2 ELOF1 EPHA10 ERBB2 ERBB3 EXT1 EXT2 EXTL3 FAAH FAM50A FARS2 FBXL12 FKBP8 FOSL1 FOXM1
FOXO3B FRG2C FUBP1 GAB1 GAREM1 GATAD2A GDF1 GET1 GFM1 GJA3 GLMN GOLGA8R GPATCH1 GRHL2 GZMH H2AC7 H2BC14 H2BC3 H3-3B H3-4 H3C11 HAPSTR1 HEMK2 HMGN1 HNRNPA1
HNRNPA1L2 HNRNPF HSD17B10 HSPA14 ICE2 IGLON5 ILK IMMT INTS14 ITGA3 ITGB1 JTB JUNB KAT2A KATNB1 KCTD10 KDM4A KDM8 KRT33A KRTAP5-3 LARS2 LCE1B LENG1 LGALS9 LIN54
LRRC37A2 MAEA MCMBP MED24 MED7 METTL1 METTL15 MIOS MLX MORC2 MPHOSPH8 MRE11 MRM2 MRPL11 MRPL12 MRPL14 MRPL16 MRPL17 MRPL18 MRPL19 MRPL20 MRPL23 MRPL24 MRPL28 MRPL3
MRPL40 MRPL47 MRPL48 MRPL50 MRPL54 MRPL9 MRPS18C MRPS25 MRPS26 MRPS27 MRPS35 MRPS6 MRPS7 MSL1 MXRA7 MYBL2 NASP NCKAP1 NDE1 NDUFA8 NFE2L1 NGLY1 NIPBL NPEPPS NR2C2AP
NR5A1 NRDC NSMCE1 NSMCE2 NSRP1 NSUN4 NUP35 NUP58 ODR4 OLA1 OR10C1 OR1E2 OR4C46 OR4K1 OR7G2 ORC3 OST4 PABIR1 PARN PARS2 PCM1 PCNX3 PDCD5 PDCL3 PEX11B
PFDN4 PIGL PIGS PIK3CA PKN2 PNISR PNKP POLR1G POM121 PPA2 PPIH PPME1 PPP2R5E PRCC PRDM10 PRKRIP1 PRPF39 PSME3 PSMG1 PTCD1 PTDSS1 PTK2 QRSL1 RAB6A RALGAPA1
RANBP1 RAPGEF1 RAPGEFL1 RARS2 RBM10 RCC1L RELA REXO2 RGP1 RHOA RIPK3 RPRD1B RRAGC RSPH9 RTRAF RTTN SAMD4B SAP130 SEC62 SEPSECS SETD1B SETD2 SETDB1 SFTA2 SHC1
SINHCAF SKIC2 SKIC3 SLC25A26 SLC29A2 SLC33A1 SLC35B2 SLC4A7 SLX9 SMAD7 SNAI2 SNRNP48 SNRPA SOX2 SPACDR SPAG5 SPATA31A7 SPICE1 SSBP1 SSBP3 SSR2 STAG2 STEEP1 STRIP1 STT3A
STX4 STXBP3 SUCLA2 SUGP2 SYNCRIP TACC3 TADA3 TAF13 TAF1D TAFAZZIN TEKT4 TEN1 TFAP4 TGFBR1 TGIF1 THOC6 TIMM17A TLN1 TMEM165 TMEM167A TMEM270 TMSB10 TNNT2 TOMM70 TOR2A
TP63 TPM4 TPRKB TRMT10C TRMT6 TRMT61A TRNAU1AP TROAP TSEN34 TSPYL5 TUBB4B TWNK TXNRD1 TYRO3 UBA5 UBE2H UBE2S UBE2V1 UBIAD1 UFC1 UFL1 UFM1 UGCG UQCR10 UQCR11
USE1 USP18 UTP14A VCL VEZT VPS16 VPS45 VPS53 VPS54 VTI1B WAC WARS2 WDR26 WDR4 WNT1 WRAP73 WWTR1 XRCC2 XRCC4 YEATS2 YIPF5 YME1L1 ZBTB39 ZC3H3 ZC3H4
ZFC3H1 ZFP36L1 ZNF143 ZNF273 ZNF479 ZNF91 ZRANB2
